Organism: Homo sapiens
Source: Harmonizome dataset GeneSigDB Published Gene Signatures
Set type: PubMedID
Association: gene-PubMedID associations by PubMedID of publication reporting gene signature
Measurement: association by data aggregation

Genes (1374):
EHHADH, CCDC89, ZNF385A, CALCR, PDGFRL, FOXD1, TSPAN18, MYLK, BMP6, ZNF616, ZMAT1, SYT11, UNC5B, PARM1, ADIPOQ, CUBN, RNF212, NOCT, MLF1, ANO2, NAT8B, SAC3D1, ECHDC3, UBFD1, MXD4,
TMEM128, FBLN2, COL6A3, BDNF, CLMB, LGALS4, C2CD4B, TEX19, CIDEA, NOD1, KRTAP5-1, MBLAC2, ASGR2, ADORA2B, TREML4, SOX18, TGS1, DISC1, C1orf53, DMKN, ADAMTS2, HS2ST1, DNAJC1, SNF8, SLC6A13,
GSTA3, PDCD1, RASSF8, PCDH8, KALRN, SNORA32, ADH4, LY6H, ADGRL3, SNCAIP, LOC728392, SLC6A12, CCDC184, GSTO2, PIM2, PGM5, PTGR1, SLC4A9, CACHD1, INPP4B, ROBO3, SYCP1, PCOLCE2, PHLDB2, H2BC26,
SNAP29, MEOX2, PCDH19, ASPRV1, EEF1D, CYP7B1, PTBP2, SNX5, GRB14, EIF5B, MPC2, DNAJB9, MAGEL2, PYY, NT5E, IQCF5, H3C1, SLC7A8, FXYD5, COL22A1, CSN3, PTPN1, FAM241A, SPINK2, CDV3,
MTSS1, NCKAP5, PTPRG, LRRN4, CNNM4, ASB4, SNRK, CDCA2, SFPQ, CCDC126, PLCB1, C8B, AGTR1, CABS1, TRBV19, TIMP3, COL4A1, APOM, CHRNA7, TWIST1, ZNF473, ABHD6, ELOC, KCNE3, AMIGO2,
BAMBI, CASP4, PCNX2, PHACTR1, ATF2, ZFAND5, LENG1, HAPSTR1, CD3D, ENPP1, ELOA, RNF128, FGF20, KIAA0408, TMC5, FCGR2A, ACER1, IGF2BP1, TPO, SUCLA2, LCE1B, ABRA, RAB20, FGF19, MYO18B,
IGFBP3, SETD6, ETV3, ERO1A, ZBTB7C, LEF1, UBASH3B, GTF2B, PDHA2, SYCE1, MRPS11, DCAF12L1, MEGF11, QPCT, ZP3, IRGM, SELENOP, GPD1, ALG1, DEMA1, PPP2R1B, TRAK2, CLCN5, FXYD4, TNFRSF13B,
MGLL, SLC26A2, AKAP13, PDLIM5, MYLIP, HOXD1, ST3GAL1, OTUD7A, DYSF, NMB, MARCHF3, CTR9, DNAH5, RAB43, FBLL1, WDFY4, DYNLT2, SLC35F1, KRT79, FAM162B, H2BP2, FBP2, CSRNP1, CLCA3P, OVOL1,
RAB8B, HLA-DOA, TMEM130, PPP1R3D, HAL, TNNI1, METTL2A, FBXO32, TTC39C, IL34, CAPN6, HDC, MBOAT1, GBP6, CSNK2A1, C1R, PANK3, SLC23A3, LMX1A, LYPD2, DMRT2, HLA-DRB5, PLXDC2, CYP11A1, SLCO3A1,
IARS1, EAF2, TEX101, H2BC17, MARVELD1, BCLAF1, ESF1, C6orf120, ABCC8, GCH1, USP26, GCHFR, SPRY2, ZNF428, TKTL1, RGS2, PPP2R5E, FGF18, RMP64, TCEAL3, AQP3, HLA-DMB, KIAA0513, PROCR, MORN5,
KRTAP5-4, FMN1, RNF141, ADAM8, INTU, CAND1, TREM2, AP1S2, ZBBX, ANKRD33B, FETUB, ZNF622, RANGAP1, NEFL, SAMD12, USP37, OTUD6A, ARL8B, SSH1, CRCT1, WDR27, RAD9B, SHF, GPA33, ABTB2,
OLFM3, RASGEF1C, CCN2, DMBX1, CDKN1C, ALOX15, HSPA1B, MYH2, SLFN13, LYZL4, TMEM132D, DLGAP2, ADCY2, GNG13, DOCK4, FLT1, EDN2, PTPRO, E2F3, FAM107B, ARL14EP, CEP57L1, ITPR2, CCL3, CAPN3,
GJA5, EMILIN3, TOB2, TDRD7, TCIM, FAM151A, PRDM6, MYC, PNP, GABARAPL2, PLET1, IGDCC3, PTGER4, SEMA7A, GFRA3, CCDC15, SLC25A14, HRH1, FBXO15, PSMB9, JOSD2, MTARC2, PLAAT3, ZNHIT3, ABHD2,
FTCD, JCAD, TLE1, POPDC3, ZHX3, NOC3L, CRYGD, LIMCH1, BTNL9, ARL13B, MOB1B, TBC1D5, AFF4, AREG, TNNT2, ADRA2A, C2CD2, CPM, STAM2, LTB, LDAF1, DNMT3L, ANKRD13C, C1orf116, TMBIM6,
DGKK, SAPCD1, MFAP3L, BRDT, ATP2B2, ZNRF2, CDKN2B, CDKL5, CRHBP, ILRUN, ACBD7, B3GALT5, FST, LONRF3, CA3, VCPIP1, ARMC2, KRT5, IER5, CSRNP3, DCDC2, LRRC3B, CST7, TUSC1, DUSP28,
PEDS1, GFRA4, SLC16A10, GATA2, SPHK1, ARL4D, PDE2A, CYBB, NAA50, DPF3, THSD1, PTPN13, GLIS1, KLK1, PEX16, OAZ1, CITED2, TMPRSS11D, GPRC5C, RIC1, BTBD17, MRC2, AXIN2, NFAM1, H2BW2,
HYDIN, TBC1D12, BIN1, SEPTIN4, NRAP, SNAI3, IL17F, PLAGL1, CARD11, PCP4L1, CLPS, HERC6, TSPAN6, PTPRZ1, CSTA, CDH4, SMPD4, CDK19, RAB32, M1AP, PIK3R3, KCTD8, DAZL, MTNAP1, TFCP2,
LYPD6, SHTN1, RELN, ID1, PGCKA1, RYBP, GRP, CCNO, ISM1, STAG3, GLCE, VNN1, WT1, ARG2, DNAJB6, EIF1AX, NDUFB8, IFT20, CFH, SPACA1, FZD3, GPX2, CYP2S1, NAV1, MRPS26,
PRKD1, CLP1, CGNL1, PRSS50, TRIM55, FOS, PCLO, BABAM2, ORMDL3, ERGIC2, C5orf63, MSX1, SLIT3, KCNA1, FOXG1, C1D, ZMAT4, TMEM158, MYOT, SAA1, MAN1A1, PTS, BARX1, NRIP1, MEIS2,
ACAN, HS3ST1, IGF2, DPM1, TENM4, SEMA4A, MICU2, CCND2, SLC35B4, CPA2, SIGMAR1, DERL2, FAM3B, CFAP52, SPTY2D1, NEXN, ANTXR1, TNFRSF17, PHC1, CLTC, PABPC1, DYDC2, TIGD2, CITED1, ZGPAT,
ZC3H4, GABRA1, PRAME, STXBP5, BMPER, NELFA, SLC1A1, MICU1, PPP2R2B, SMPD3, ZPBP2, DAPK2, NAT2, ID4, PTPRE, ZCCHC12, DENND4C, GSTA1, JMJD1C, TESMIN, NXNL2, ADCY7, NETO2, QPCTL, CCNE2,
UBE2DNL, NR6A1, SEPTIN12, SLC34A2, ZNF217, ANKRD22, VPREB3, CD34, SFTPD, RIPK3, HSPA4, ITIH5, STX18, SNORA41, IGFBP7, CD96, RBM15, SRM, PIF1, EFNB2, CTXN3, COX7B2, PTPN18, RPL39L, CDC42EP3,
PIH1D2, PLXND1, FHDC1, ROBO1, KCNK4, SAMD8, ZNF507, USP17L2, OTUD3, TM4SF1, PTF1A, IL1R2, MAFB, SSH2, CHRM3, PRDX6, MGST2, CCNJL, TRAM1L1, MFSD2A, ALDH1A2, PLEKHB2, PTPRD, FGF5, PLAUR,
TBL1XR1, CEP41, SPIC, CIMIP1, SNAI1, PRPSAP1, LMAN2L, PDE4DIP, RSPH4A, ATPSCKMT, MYH3, TMSB15A, HSPB3, SPIN2A, DDIT4L, MYH7, MED14, ZNF707, STOX1, UBE3D, ALG13, AGAP2, EFNB1, TSPAN1, LGALS3,
GRIA1, PGM2L1, KRT8, SERPINA3, ABHD3, DGAT2, ID3, LRATD1, KCNE1, USP17L5, CLSTN2, USP36, ACKR5, TMEM178A, ARL15, UNC93A, APCDD1, CA6, ZKSCAN1, KLK3, SLPI, PDLIM3, DNAJB3P, SLC35B3, CRKL,
NDN, H2BC14, KRT75, HOXB2, MARCHF1, PALS1, SPAG16, ATP13A4, HOPX, DAB2, HAND1, GPBP1L1, NAA30, EFNA5, GPHA2, ECM2, RAD51AP2, CNTNAP2, MIB1, ULK4, TIAM2, KCTD12, CCSER1, SF1, LRRN1,
CCDC150, DDHD1, BHLHE23, TRRAP, JAM3, TRIM54, DHX33, MSX2, BDKRB1, CERS4, GPATCH3, KRT23, FHIT, C3, TTC39B, ABCC5, KLHL11, IPMK, C2CD2L, TMEM63C, UHRF2, TAC1, AKR1B10, F2R, ACADVL,
EYA4, CLEC10A, RNU6ATAC, NXF2, LONP2, MYH8, PENK, GALNT11, ANXA10, PHC2, PKD2L1, PLLP, SMOC2, SPARC, RPLP0, INO80, SPMIP7, GAS6, IRX2, MPPED1, FSIP1, GATA6, SLC25A31, CCDC70, FAM53C,
RNF19B, EMILIN2, SDC2, MAGEE2, IFI27L1, PHLDA1, MYCN, SIMC1, TSEN2, UOX, SLAMF9, FOXA2, GRB2, KCNN2, WDR64, CEACAM19, LOC100505767, MAN1A2, PPHLN1, RASSF9, STOM, OTUD4, ALS2, HORMAD1, KRTAP6-1,
TNNI2, TPPP3, CCDC172, ICA1L, B3GALT4, CACNA1S, FGF1, PRKAR2B, SPACA4, CALCA, UPF2, MMP17, IQGAP1, CTSH, IGHM, NFS1, STRIP2, SYN2, ACSL6, SPESP1, ZCWPW1, NCKAP1L, FAM117B, GABRR1, NUB1,
SULT1C2, NPTX2, GRM5, NPHP4, H19, SNX18, SRGN, SVOPL, ACSBG1, RBP1, CRELD2, ALOXE3, NRG1, BCL2L11, MLLT6, SOCS1, EFHB, UBC, ZNF519, ICAM2, PLCL1, CPB2, MYOM3, GALE, UBE2A,
PLAC8, THY1, TDRD9, CCL25, SESN3, ECHDC2, PPIG, DNMT3A, METTL6, TMEM229B, CYSLTR2, BRINP1, LORICRIN, SHROOM1, MYL4, FAM219A, RAB38, HPSE, FARP1, CYP26A1, CRISPLD2, NPM2, ARHGEF12, SDHAF3, ABT1,
LGALS1, RIMBP2, EGR4, RARRES1, CMSS1, BRK1, LMO7, DDX21, DYNC1I1, HLA-A, COL11A1, DNAH12, VAT1L, NINJ2, PACRGL, RND1, CTRC, CIMIP2C, CWC25, IRX1, STING1, AFP, RHOBTB1, RYR3, MMS22L,
SLC26A4, TEX12, TMCC3, PRXL2A, SPART, GTF2H2, DCBLD1, ZSCAN5B, AGXT, PDE10A, CITED4, EFHD1, MX2, SNW1, ZIC3, NEFH, EIF4A3, MAD2L1BP, ALDH1A3, COX8C, RHBDL3, COL14A1, FAM174B, DPPA2, WDR77,
SH2D3C, MRGPRX2, NCOA3, THBS2, TESC, MUL1, COCH, ATG14, CEACAM20, TMEM119, TXLNA, PNLIPRP2, CHGA, COLEC12, FAM186B, CRYBG1, LACTB, GRWD1, RBM25, SPOUT1, DR1, SQOR, FSAF1, PRSS46P, PRKCH,
GREB1L, RRBP1, ALKAL1, DDI2, TRMT9B, APLN, MCM9, NODAL, SPATA2, ERO1B, RGCC, CLN8, H2BC13, SCAMP1, METRNL, H4C9, ENDOD1, C11orf16, CLMP, DUSP26, ZC3H13, APOL6, HLA-E, LPAR1, SLC16A6,
CXADR, POLE4, RASAL3, SPRY4, CARD6, THPO, CSRNP2, WASF1, USP53, ADGRG6, TMEM64, SCGB3A1, SLC4A5, ACE, HSPA1A, THBS4, TMEM14C, MYO5B, TRABD2B, AADAC, LMBR1L, ALK, BCORL1, ACKR2, IDO2,
KLRA1P, HMGA2, SLC6A8, PEMT, ADAM20, IFNG, FEM1B, EXOC3L1, PLXNC1, COL1A1, PREX2, MYH1, SPNS3, CCIN, FAM229B, LRRC58, CYP1B1, CBX4, CSF2RB, CHPT1, THEM4, DLGAP1, TNS1, ITSN1, TACR3,
NRGN, TBPL1, TCF7L1, C11orf24, SMARCA2, CCER1, BCL2L15, ENAH, DYNC2I1, MAFK, ALOX5AP, AMPD1, UIMC1, AK7, ST8SIA4, SALL4, NBL1, LRRC17, NMI, TP53RK, IFT70B, PIGL, MRPL15, PITX1, NUDT16,
LRRK2, CFI, ZFAND2A, PLAT, PRADC1, PDIA5, DMD, SYCE3, DMGDH, UBE2O, CIRBP, FGF13, CILP2, RGS10, RCAN2, POU3F1, SLC40A1, KRT28, ZC3H8, LHX5, TCERG1L, SNAI2, NPY, ARHGEF26, POU4F3,
SGMS2, UPB1, INSC, NTS, H2BC1, FAM181B, OR6B3, TAB3, NIPAL3, MYH4, HMGN3, RDH16, MMD2, SDR42E1, SMAP2, TGFB1I1, BUD13, SOX17, EIF1AD, COTL1, SUSD3, SSUH2, HECW2, KSR1, SYTL2,
HOXD13, CHERP, SLC22A25, IL33R, FICD, RXRG, LHX2, TTLL7, APOA2, SYNPO2, NRIP3, H1-6, FKBP6, PZP, RLN1, MYO1E, HOMER2, NCOA1, PSD4, GLE1, PHF11, SRRD, PCDH17, MYO1A, KRT18,
RSPO1, CX3CL1, DAP, ZNF226, POPDC1, SCIN, INTS9, SPMIP8, ADAMTS1, RXRA, GEMIN7, ATF7IP2, BRCA2, ID2, NEFM, CD52, AVPI1, DHH, LRATD2, RDH5, PRDM2, RNF24, NLRP4, RBMY1A1, PPP3CA,
DIPK1A, MUC3A, PRSS23, TSPAN2, CMBL, SERPINB1, RIPOR1, AP1G1, HMX1, ZFP69, SCML2, GPATCH2, STK35, TMA16, ZNF451, RCSD1, ZAN, INCA1, BICC1, RIC3, PIGN, VPS33A, ELL2, IL6R, PRKX,
MGAT4C, DBR1, EBP, DYRK4, FOXK1, RBMX, STRA8, MARS2, CHRNA5, KRTAP4-9, GTSF1, PDZK1IP1, WDR70, NRXN1, TRIM68, GSN, EPM2A, ATP6V1C2, TMEM41B, LCN9, NUDT12, NAALAD2, TRAF5, MEF2D, SDF2L1,
GUCA1A, RASGEF1B, BGLAP, NRG4, CNGA3, GRIFIN, ABCC3, NFE2, EPC1, ZNF516, LYSET, SLC1A6, DIO3, CBR3, PCGF5, RFXAP, CD82, PLXNA4, SLC35D3, S100A14, STON2, MEF2A, CRYGC, AMOT, MUC13,
LARP6, TMTC2, PDZRN3, SKOR1, ALAS1, CYB561D2, FUNDC1, SLC51A, AKR1C3, PLXNA2, CBX1, SH3RF1, CHST1, TMED3, PLEKHM3, NUP54, DUSP10, NEDD9, EPAS1, PLEKHF1, CYB5R5, FBP1, SCYL3, SLCO1B3, FLNC,
ERCC4, CEBPA, ADAMTS5, TRIM44, PSMD3, H2BC4, SPZ1, ROBO4, SH3BGRL2, SLC27A2, MORN2, ATE1, CCDC86, GADD45B, DCC, CPEB2, OR10A5, PRICKLE1, MRPL33, ATP12A, HIVEP3, BAIAP2, CTSC, TMEFF2, LRP6,
ATF3, RARG, EXOC3, LMO4, ALCAM, CPNE5, CCNL2, CALB1, KIFBP, CHCHD7, ESX1, ESYT3, COL5A1, SZRD1, LGR4, DOCK9, BCAS1, FRAS1, EXOC3L4, SPATA22, DUOXA2, NIN, KRT71, ARRDC5, TMX4,
BFSP2, SLC43A3, ARK2N, LRPAP1, PPP6R3, FSTL5, BEST2, TMEM252, GPR119, CH25H, PPP1R14C, PPP2R5A, CLU, LGALS9, SENP5, IGSF5, RAB3B, RMND5A, TCHH, P4HA2, GSTA5, NPHS1, DXO, PRSS12, DPYSL5,
UBTD2, RAB11FIP1, THNSL2, VAX2, EEPD1, NUP155, ERG, PTGDS, EPHB3, BPNT2, FBXO33, SH3KBP1, CHST7, AGBL3, GPN2, JUN, H1-2, MYBPC3, ANKK1, DKK1, ETHE1, EPHB2, OS9, ALOX12P2, NKD2,
YIPF2, KDM2A, PCSK5, NKD1, PIP4K2A, CRHR2, NOBOX, PLB1, KLF17, PURG, FBXO34, REXO1, FAM131B, JAK1, SOCS7, TCP11X2, ADARB1, TBX2, REG1A, ELAVL3, GCA, MYH6, FJX1, MSRA, LAMA3,
MYLK2, GATA1, CPXM1, AASS, DRC1, TEX13B, FAM171B, MIR671, PARD3, MKRN1, CLIP4, SRSF10, GPAT3, DDX27, TMC1, DST, EGR1, OR10H1, PKIB, NAGS, RAPH1, CHMP1B, METTL24, ADAR, USP45,
ZCCHC17, PCSK2, DDR2, CFAP161, TENT5C, MSLN, ZSWIM3, SF3A1, PHACTR3, GSTK1, PRAMEF8, ACTN2, NOP14, CNOT3, CAB39, CFAP90, SKAP1, FLRT2, TBX21, CASP8, ADH7, TCP11L2, IL33, LIN7A, MARK2,
PFN4, TLR9, BCL6, GLRX2, WAS, DNAI4, GTF2A1L, ZNF296, CMTM4, ABCA5, DUSP2, ASB12, GSDMA, SFI1, RC3H1, GFI1B, APP, DOCK10, ZNF106, GALNT10, SULT4A1, ZNF560, LY6K, PITPNA

Gene list: 18614019-TableS4c
Study: PMID:18614019
Link: http://genesigdb.org/genesigdb/signaturedetail.jsp?signatureId=18614019-TableS4c
